Organism: Homo sapiens
Source: Harmonizome dataset COMPARTMENTS Curated Protein Localization Evidence Scores 2025
Set type: cellular component
Association: protein-cellular component associations by integrating evidence from manual literature curation
Measurement: association by literature curation

Genes (10):
FTL, MAP1LC3A, PLEKHM1, PIK3C3, LAMP2, FTH1, NCOA4, LRRK2, SQSTM1, CLN3

Set: Autolysosome
A type of secondary lysosome in which a primary lysosome has fused with the outer membrane of an autophagosome. It is involved in the second step of autophagy in which it degrades contents with acidic lysosomal hydrolases. (Gene Ontology, GO_0044754)
Link: http://amigo.geneontology.org/amigo/term/GO:0044754
